# Combined immunodeficiency

Organism: Homo sapiens
Source: DisGeNET, curated associations
Class: Disease or Syndrome

Associated genes (41):
- STAT1 (signal transducer and activator of transcription 1): score 0.45; GENOMICS_ENGLAND; 1 papers
- ZAP70 (zeta chain of T cell receptor associated protein kinase 70): score 0.42; GENOMICS_ENGLAND; 0 papers
- CARMIL2 (capping protein regulator and myosin 1 linker 2): score 0.41; GENOMICS_ENGLAND; 1 papers
- TFRC (transferrin receptor): score 0.40; GENOMICS_ENGLAND; 1 papers
- DOCK8 (dedicator of cytokinesis 8): score 0.40; GENOMICS_ENGLAND; 1 papers
- MALT1 (MALT1 paracaspase): score 0.35; GENOMICS_ENGLAND; 1 papers
- PIK3CD (phosphatidylinositol-4,5-bisphosphate 3-kinase catalytic subunit delta): score 0.34; GENOMICS_ENGLAND; 1 papers
- STIM1 (stromal interaction molecule 1): score 0.33; GENOMICS_ENGLAND; 1 papers
- TTC7A (tetratricopeptide repeat domain 7A): score 0.33; GENOMICS_ENGLAND; 1 papers
- LIG4 (DNA ligase 4): score 0.32; GENOMICS_ENGLAND; 0 papers
- PNP (purine nucleoside phosphorylase): score 0.32; GENOMICS_ENGLAND; 0 papers
- DCLRE1C (DNA cross-link repair 1C): score 0.32; GENOMICS_ENGLAND; 0 papers
- CARD11 (caspase recruitment domain family member 11): score 0.32; GENOMICS_ENGLAND; 1 papers
- ORAI1 (ORAI calcium release-activated calcium modulator 1): score 0.32; GENOMICS_ENGLAND; 1 papers
- CD27 (CD27 molecule): score 0.31; GENOMICS_ENGLAND; 1 papers
- IKBKB (inhibitor of nuclear factor kappa B kinase subunit beta): score 0.31; GENOMICS_ENGLAND; 1 papers
- LCK (LCK proto-oncogene, Src family tyrosine kinase): score 0.31; GENOMICS_ENGLAND; 1 papers
- STK4 (serine/threonine kinase 4): score 0.31; GENOMICS_ENGLAND; 1 papers
- NHEJ1 (non-homologous end joining factor 1): score 0.31; GENOMICS_ENGLAND; 0 papers
- RHOH (ras homolog family member H): score 0.30; GENOMICS_ENGLAND; 1 papers
- CD3G (CD3 gamma subunit of T-cell receptor complex): score 0.30; GENOMICS_ENGLAND; 1 papers
- CD70 (CD70 molecule): score 0.30; GENOMICS_ENGLAND; 1 papers
- CTLA4 (cytotoxic T-lymphocyte associated protein 4): score 0.30; GENOMICS_ENGLAND; 1 papers
- IL2RA (interleukin 2 receptor subunit alpha): score 0.30; GENOMICS_ENGLAND; 1 papers
- ITK (IL2 inducible T cell kinase): score 0.30; GENOMICS_ENGLAND; 1 papers
- MSN (moesin): score 0.30; GENOMICS_ENGLAND; 1 papers
- PGM3 (phosphoglucomutase 3): score 0.30; GENOMICS_ENGLAND; 1 papers
- PIK3R1 (phosphoinositide-3-kinase regulatory subunit 1): score 0.30; GENOMICS_ENGLAND; 1 papers
- PRKDC (protein kinase, DNA-activated, catalytic subunit): score 0.30; GENOMICS_ENGLAND; 1 papers
- RFX5 (regulatory factor X5): score 0.30; GENOMICS_ENGLAND; 1 papers
- STAT5A (signal transducer and activator of transcription 5A): score 0.30; GENOMICS_ENGLAND; 1 papers
- STAT5B (signal transducer and activator of transcription 5B): score 0.30; GENOMICS_ENGLAND; 1 papers
- TNFRSF4 (TNF receptor superfamily member 4): score 0.30; GENOMICS_ENGLAND; 0 papers
- UNC119 (unc-119 lipid binding chaperone): score 0.30; GENOMICS_ENGLAND; 1 papers
- RECQL4 (RecQ like helicase 4): score 0.30; GENOMICS_ENGLAND; 1 papers
- CORO1A (coronin 1A): score 0.30; GENOMICS_ENGLAND; 1 papers
- TRAC (T cell receptor alpha constant): score 0.30; GENOMICS_ENGLAND; 1 papers
- ICOS (inducible T cell costimulator): score 0.30; GENOMICS_ENGLAND; 1 papers
- IL21R (interleukin 21 receptor): score 0.30; GENOMICS_ENGLAND; 1 papers
- ADA2 (adenosine deaminase 2): score 0.30; GENOMICS_ENGLAND; 1 papers
- MAGT1 (magnesium transporter 1): score 0.30; GENOMICS_ENGLAND; 1 papers

UMLS: C0494261
